Kinase: TSSK1B (testis specific serine kinase 1B)
Organism: Homo sapiens
Source: KEA3, prePPI library
Content: binding partners predicted by PrePPI

Interacting proteins (269):
NEK8, OXSR1, TRIO, TRIB1, CDK4, GPHN, ASZ1, KSR2, BUB1B, MAP3K19, AKT1, TSSK1B, PRKAA1, CDKL1, EPHA10, HIPK4, MYLK, RIPK1, PTK2B, MAPK7, NEK9, PRKCH, NRBP1, MOS, TRIB3,
PAK5, PRKCQ, NIM1K, MAP4K5, PLK3, MAP3K7, STK36, LIMK1, ERN1, PLK1, EPHA8, UHMK1, GRK7, ACVR1, TSSK4, SBK1, PHKG2, TTBK1, SIK2, KLHL10, CDKL3, NYAP1, MAPK3, SRC, MAP3K13,
NEK3, ZEB2, CHEK1, PSKH1, HIPK2, RNF151, SCYL1, CCNB1, PRKCG, PRKCE, HSPA2, WNK4, PRKD3, CDK1, AURKA, LIMK2, PKN1, CATSPER4, NEK11, STK25, BMPR1B, NKD2, DAPK3, MATK, LATS1,
PRKCZ, DCLK1, BRSK2, MASTL, NEK10, RPS6KB2, CAMKV, ACVR1B, MAP2K3, CCNE1, HSPA8, MAPK8IP1, IBTK, PAK4, ASB16, LTK, SPMAP2, SPEG, MAK, ABL2, TRIM28, MAP3K4, NOTCH1, H1-7, PRKD2,
PDPK1, GAPVD1, PRKACA, SNRK, EFS, PIK3R4, ALK, KSR1, PRKG2, MAPK15, STK4, CDKL2, SGK2, GRK5, TSSK3, PAK1, ERBB3, MAP3K3, SNX24, DCLK2, SIRT1, TESK2, LATS2, AMHR2, CCNA1,
DCLK3, MAP3K10, PEBP1, ROS1, CDC42BPG, SPATA3, PKN3, SCYL2, ULK1, PRKCD, PSKH2, DDR2, MAP3K5, STK35, MYLK2, CIMAP1A, NRK, KRAS, PRKCI, LCK, DMPK, PDGFRB, SRMS, MAP3K14, MAPK8IP3,
AURKC, MARK2, BRSK1, TSSK6, CAMK2A, KIT, TESK1, STK32B, MAPK11, MAP4K1, CRYBG3, CEP131, NEK6, PLS3, CAMKK1, HSP90AB1, KALRN, MKNK1, PHKG1, MAP2K7, RIPK3, GRK2, GUCY2D, RPS6KB1, PRKCB,
STK31, MAPK14, MAP2K6, MARK3, CDK15, PRR30, STAT3, PRKCA, ERN2, CHEK2, MAP4K2, MAST2, CSNK1E, APP, CSNK1A1, STK32C, CAMK2D, HSPA6, CDK2, MAP2K2, MKNK2, RPS6KA1, GSK3B, STKLD1, RET,
TTBK2, RPS6KA3, PRKD1, TNK2, CSNK1A1L, OBSCN, CSNK2A1, RPS6KA4, PLK5, CCND1, MAPK12, STAT1, ATM, MAP3K12, TSSK2, STK33, RPS6KA2, ROCK1, MAP3K2, STK11, SOX3, MARK4, TGFBR2, PNCK, MAPK1,
TRIB2, HSP90AA1, IRAK1, TGFBR1, PRKAR1B, MAST1, CDK13, AJAP1, H1-1, RAD23B, MAPK6, PRKACB, PTPN5, CDK5R2, BARD1, FLT4, MAP3K6, WNK2, CDK5R1, DYRK1B, EPHA1, EGFR, ULK4, PEAK1, NEK4,
NUAK1, MAP3K8, H2AX, PAK2, PTK6, GRK4, MYLK3, GRK1, PRKACG, IKBKE, RPS6KL1, STK40, MAST4, BORA, ANKK1, TUFM, PRKAR2A, PRKG1, IKBKB
